dendrite (GO:0030425)
Rattus norvegicus, miEAA, GO Annotations indirect mature

microRNAs (37):
rno-let-7d-5p rno-miR-1-3p rno-miR-10b-5p rno-miR-124-3p rno-miR-133a-3p rno-miR-134-5p rno-miR-141-3p rno-miR-145-5p rno-miR-150-5p rno-miR-16-5p rno-miR-17-5p rno-miR-181a-5p rno-miR-181d-3p rno-miR-187-3p rno-miR-190a-5p rno-miR-195-5p rno-miR-199a-5p rno-miR-200a-3p rno-miR-206-3p rno-miR-21-3p rno-miR-21-5p rno-miR-223-3p rno-miR-26a-5p rno-miR-27b-3p rno-miR-290
rno-miR-292-5p rno-miR-30a-5p rno-miR-30e-5p rno-miR-342-3p rno-miR-34a-3p rno-miR-34a-5p rno-miR-376b-5p rno-miR-423-3p rno-miR-434-3p rno-miR-494-3p rno-miR-93-5p rno-miR-99a-5p
